Organism: Xenopus laevis
Source: Gene Ontology annotations
Aspect: biological process
Evidence codes: ISS sequence or structural similarity

Genes annotated directly: acts upstream of or within, ISS (4):
- cblb.L (Cbl proto-oncogene B, E3 ubiquitin protein ligase L homeolog)
- cblb.S (Cbl proto-oncogene B, E3 ubiquitin protein ligase S homeolog)
- ift20.L (intraflagellar transport 20 L homeolog)
- ift20.S (intraflagellar transport 20 S homeolog)

GO term: regulation of platelet-derived growth factor receptor-alpha signaling pathway
Any process that modulates the frequency, rate or extent of platelet-derived growth factor receptor-alpha signaling pathway.
Identifier: GO:2000583
Synonyms: regulation of alphaPDGF receptor signaling pathway; regulation of PDGF receptor-alpha signaling pathway; regulation of platelet-derived growth factor receptor-alpha signalling pathway
Parent terms: is a regulation of platelet-derived growth factor receptor signaling pathway
Regulates: regulates platelet-derived growth factor receptor-alpha signaling pathway
